cox1
Homo sapiens, Harmonizome dataset GeneRIF Biological Term Annotations

Set type: biological term
Association: gene-biological term associations from literature-supported statements describing functions of genes
Measurement: association by literature curation

Genes (23):
- ABCC4 (ATP binding cassette subfamily C member 4 (PEL blood group))
- AFG3L2 (AFG3 like matrix AAA peptidase subunit 2)
- APP (amyloid beta precursor protein)
- COA3 (cytochrome c oxidase assembly factor 3)
- COL10A1 (collagen type X alpha 1 chain)
- COX17 (cytochrome c oxidase copper chaperone COX17)
- EGFR (epidermal growth factor receptor)
- ERBB2 (erb-b2 receptor tyrosine kinase 2)
- ESR1 (estrogen receptor 1)
- F2R (coagulation factor II thrombin receptor)
- F2RL1 (F2R like trypsin receptor 1)
- HMOX1 (heme oxygenase 1)
- HPGD (15-hydroxyprostaglandin dehydrogenase)
- HPGDS (hematopoietic prostaglandin D synthase)
- IL1B (interleukin 1 beta)
- ITGA2B (integrin subunit alpha 2b)
- MT-CO1 (mitochondrially encoded cytochrome c oxidase I)
- MT-CYB (mitochondrially encoded cytochrome b)
- PTGER1 (prostaglandin E receptor 1)
- PTGER3 (prostaglandin E receptor 3)
- PTGES (prostaglandin E synthase)
- PTGS1 (prostaglandin-endoperoxide synthase 1)
- PTGS2 (prostaglandin-endoperoxide synthase 2)
